regulation of myosin II filament organization
Rattus norvegicus, Gene Ontology annotations

Any process that modulates the frequency, rate or extent of the assembly, arrangement of constituent parts, or disassembly of a bipolar filament composed of myosin II molecules.

Identifier: GO:0043519
Synonyms: regulation of myosin II filament organisation
Parent terms: is a regulation of actin cytoskeleton organization; is a regulation of supramolecular fiber organization
Regulates: regulates myosin II filament organization
Aspect: biological process
Evidence codes: IMP mutant phenotype; ISO sequence orthology

Genes annotated directly (2):
- Actr3 (actin related protein 3): involved in, IMP PMID:18256280
- Dapk3 (death-associated protein kinase 3): involved in, ISO
